Organism: Canis lupus familiaris
Source: Gene Ontology annotations
Aspect: biological process
Evidence codes: IEA electronic annotation

Genes annotated directly (1):
- FOXF1 (forkhead box F1): involved in, IEA

GO term: embryonic ectodermal digestive tract morphogenesis
The process, occurring during the embryonic phase, by which the anatomical structures of the ectodermal digestive tract are generated and organized.
Identifier: GO:0048613
Parent terms: is a embryonic morphogenesis; part of embryonic digestive tract morphogenesis; part of ectodermal digestive tract morphogenesis; part of embryonic ectodermal digestive tract development
